Hypogonadism retinitis pigmentosa
Homo sapiens, Enrichr library Rare Diseases GeneRIF ARCHS4 Predictions

Set type: genes associated with a disease
Resource: https://www.ncbi.nlm.nih.gov/gene/about-generif

Genes (200):
ADGB, AGBL2, AK7, APOBEC4, ARMC3, ATAT1, BSCL2, C11orf16, C1orf87, C2orf81, C6orf118, C7orf57, CAPSL, CC2D2A, CCDC146, CCDC17, CCDC187, CCDC190, CCDC30, CCDC33, CCDC40, CCDC60, CDHR3, CEP126, CETN2,
CFAP100, CFAP126, CFAP141, CFAP157, CFAP206, CFAP221, CFAP263, CFAP276, CFAP43, CFAP44, CFAP45, CFAP46, CFAP52, CFAP57, CFAP65, CFAP70, CFAP90, CFAP91, CHST9, CIBAR2, CIMAP3, CIMIP1, CLXN, CNGA4, CNN3,
CR392000.1, CRISP2, CRMP1, DCDC1, DCDC2B, DENND6B, DNAAF1, DNAAF3, DNAH10, DNAH11, DNAH12, DNAH2, DNAH3, DNAH5, DNAH6, DNAH7, DNAH9, DNAI1, DNAI2, DNAJC18, DNALI1, DRC1, DRC3, DRC7, DRC9,
DTHD1, DYNC2LI1, DZIP1L, DZIP3, ECT2L, EFCAB6, EFHB, EFHC1, EML1, ERICH3, FAM216B, FAM227A, FAM81B, FANK1, FBXL2, FHAD1, FNBP1L, FOXJ1, FRMPD2, FXYD6, FZD3, GAS2L2, GET1, GSTA4, HOATZ,
HSPA4L, HYDIN, IFT38, IFT43, IFT81, KIAA2012, KIF19, KIF21A, KIF3A, LDLRAD1, LRRC10B, LRRC23, LRRC37A3, LRRC46, LRRC71, LRTOMT, MAGED1, MAGED2, MAGED4B, MAPK10, MARCHF10, MDH1B, MEIOC, MLF1, MLLT11,
MORN2, MORN4, MS4A8, MYCBPAP, NEK10, NPHP1, NSUN7, NWD1, ODAD1, ODAD2, ODAD3, ODF2L, PFN2, PIERCE1, PLEKHS1, PNMA2, RABL2A, RCN2, RFX3, RGS22, ROPN1L, RP1, RP11-467J12.4, RSPH1, RSPH10B,
RSPH10B2, RSPH4A, SANBR, SAXO2, SAXO4, SCOC, SEC14L3, SKP1, SNTN, SPA17, SPAG16, SPAG17, SPAG6, SPATA18, SPATA6, SPEF1, SPEF2, SSBP2, STK33, SYT11, TCTN1, TEKT1, TEKT2, TMEM231, TMEM232,
TMEM67, TOGARAM2, TPPP3, TSNAXIP1, TSPAN19, TSPAN3, TTC21A, TTC29, TTC3, TTLL9, TUBA1A, TUBA4B, TUSC3, UBXN10, USP6, VWA3A, VWA3B, WASF1, WDR19, WDR38, WSB1, YWHAQ, ZBBX, ZKSCAN1, ZMYND10
